Organism: Caenorhabditis elegans
Source: Alliance of Genome Resources disease annotations
Evidence codes: IEA electronic annotation

Associated genes (1):
- anc-1 (Calponin-homology (CH) domain-containing protein;KASH domain-containing protein;Nuclear anchorage protein 1): implicated via orthology, IEA based on SYNE1 (Hsa)

Disease: autosomal recessive spinocerebellar ataxia 8
An autosomal recessive cerebellar ataxia characterized by slowly progressive neurodegeneration resulting in gait ataxia and other cerebellar signs, spasticity, secondary musculoskeletal abnormalities, and ocular movement anomalies that has material basis in homozygous or compound heterozygous mutation in SYNE1 on chromosome 6q25.2.
Identifier: DOID:0111618
Synonyms: Arca1; autosomal recessive ataxia, Beauce type; Autosomal Recessive Cerebellar Ataxia Type 1; recessive ataxia of Beauce; SCAR8; SYNE1-related autosomal recessive cerebellar ataxia
Parent terms: is a autosomal recessive cerebellar ataxia
